Rothmund-Thomson syndrome
Homo sapiens, GenCC gene-disease validity submissions

Identifier: MONDO:0010002

Genes (1):
- RECQL4 (RecQ like helicase 4): definitive (autosomal recessive, ClinGen) PMID:10319867 PMID:10678659
